microRNA set: RAET1L
Species: Homo sapiens
Database: miEAA, miRTarBase mature

microRNAs (8):
hsa-miR-153-3p hsa-miR-29a-3p hsa-miR-29b-3p hsa-miR-29c-3p hsa-miR-448 hsa-miR-5682 hsa-miR-6871-3p hsa-miR-6884-3p
